Organism: Homo sapiens
Source: Enrichr library Rummagene signatures
Set type: gene sets mined from supplementary tables of open-access papers
Resource: https://rummagene.com/

Labelled down (145):
ACTB, ACTG1, ACTL6A, ACTR1A, ACTR1B, ACTR8, ADPRH, AP1M2, AP1S1, AP2A2, AP2M1, AP2S1, AP3B1, AP3M1, AP3S2, AP4E1, AP4M1, APPBP2, ARF1, ARF3, ARFRP1, ARHGEF1, ARL8B, BET1, CDC16,
CDC42, CHM, CHMP2B, CLINT1, COPB2, COPZ1, CORO1C, CRB3, CSNK1D, CSNK1E, CSNK1G1, CYTH2, DCTN4, DDHD2, DLC1, DNAJC21, DNAJC24, DNM2, DOC2A, DOCK5, DYNLT1, EHD1, EPN2, EPS15L1, ERC1,
EXOC3, EXOC6, GAK, GAPVD1, GDI2, GGA2, GOSR1, GOSR2, GRTP1, IGF2R, ITSN1, ITSN2, KDELR2, KIF13B, KIF16B, KIF20A, KLHDC10, KLHDC2, LLGL1, LOXL3, LRWD1, LYN, M6PR, MCOLN1, MRAS,
MTMR6, MTMR9, MYH10, MYO1C, MYO9A, NAPG, NRAS, PIK3CA, PTPN9, RAB11B, RAB12, RAB14, RAB18, RAB2A, RAB5B, RAB5C, RAB8A, RABGAP1, RABL3, RAC1, RAMP2, RAP1A, RND2, RNF5, SAG,
SCAMP2, SCAMP4, SCAMP5, SCFD1, SEC13, SEC24B, SEC24C, SEH1L, SGSM1, SLC37A3, SNAP23, SNX18, SNX2, SNX27, SNX3, SNX30, SNX5, SNX6, SSR1, STAM2, STX3, STX4, STX7, STX8, STXBP2,
TBC1D10B, TBC1D14, TM9SF4, TOM1L2, TPTEP2-CSNK1E, TRAPPC4, TRIP13, TSC2, USP6NL, VAMP3, VAPA, VPS33A, VPS33B, VPS45, VPS4B, VRK2, VTI1B, WDFY1, WDFY2, YIPF4

Gene list: PMC3564263-msb201265-s8.xls-Down-regulated genes-Vesicle-mediated Transport
Study: PMC3564263
